# COPII-coated vesicle cargo loading

Organism: Arabidopsis thaliana
Source: Gene Ontology annotations
Aspect: biological process
Evidence codes: IBA biological aspect of ancestor; IPI physical interaction

The formation of a macromolecular complex between the COPII coat proteins and proteins and/or lipoproteins that are going to be transported by the COPII vesicle to the Golgi.

Genes annotated directly (1):
- TET8 (tetraspanin8): involved in, IPI with AT4G34450 PMID:37950906

Genes annotated directly: involved in, IBA (12):
AT2G21630 AT3G23660 AT4G01810 AT1G18830 ERMO2 AT5G43670 AT1G05520 AT4G14160 CEF AT4G32640 AT3G63460 AT2G27460

Identifier: GO:0090110
Synonyms: cargo loading into COPII vesicle; cargo loading into COPII-coated vesicle; cargo selection into COPII-coated vesicle
Parent terms: is a vesicle cargo loading; is a intracellular transport; part of COPII-coated vesicle budding
